GO term: chitinase activity
Species: Gallus gallus
Database: Gene Ontology annotations
Description: Catalysis of the hydrolysis of (1->4)-beta linkages of N-acetyl-D-glucosamine (GlcNAc) polymers of chitin and chitodextrins.
Identifier: GO:0004568
Parent terms: is a hydrolase activity, hydrolyzing O-glycosyl compounds
Child terms with annotated genes: endochitinase activity (3)
Aspect: molecular function
Evidence codes: IBA biological aspect of ancestor; IEA electronic annotation

Genes annotated directly (3):
- CTBS (chitobiase): enables, IBA
- CHIA (chitinase, acidic): enables, IBA; IEA
- CHIA-M31 (chitinase-M31, acidic): enables, IBA; IEA
